Organism: Homo sapiens
Source: Harmonizome dataset GeneSigDB Published Gene Signatures
Set type: PubMedID
Association: gene-PubMedID associations by PubMedID of publication reporting gene signature
Measurement: association by data aggregation

Genes (63):
ACBD7, ADAMTS16, ADAMTS7, AMIGO3, ARL10, ARL4D, CEP68, DNAH1, FGD1, FOXD3, FZD2, GABRR3, GDF6, GTF2IP1, H1-3, H1-4, H2BC11, H2BC6, H3C2, H4C6, HOXB9, HOXC5, HOXD9, IGF2BP1, INHBE,
INSM1, KCNG2, KIF15, MTCL2, MTERF3, MTMR11, OR2A9P, PHF21B, PRDM12, PRH1, PROCR, RAB42, RHEBL1, RPRM, SETD1B, SLCO5A1, SOX3, SPSB4, ST6GALNAC3, STOX2, SYT6, TCF15, TIGD3, TLCD3B, TMEM116,
TMEM255B, TMTC4, TRIM61, UCN, UPK2, WNT7A, ZNF157, ZNF417, ZNF426, ZNF454, ZNF660, ZNF667, ZNF669

Gene set: 18689800-TableS8
Study: PMID:18689800
Link: http://genesigdb.org/genesigdb/signaturedetail.jsp?signatureId=18689800-TableS8
